Disease: mosaic variegated aneuploidy syndrome 7 with inflammation and tumor predisposition
Species: Mus musculus
Database: Alliance of Genome Resources disease annotations
Description: A mosaic variegated aneuploidy syndrome that is characterized by increased susceptibility to benign and malignant neoplasms beginning in early childhood that has material basis in compound heterozygous mutation in the MAD1L1 gene on chromosome 7p22.
Identifier: DOID:0060982
Synonyms: mosaic variegated aneuploidy syndrome 7; MVA7
Parent terms: is a mosaic variegated aneuploidy syndrome; is a Tumor Predisposition Syndrome
Evidence codes: IEA electronic annotation

Associated genes (1):
- Mad1l1 (MAD1 mitotic arrest deficient 1-like 1): implicated via orthology, IEA based on MAD1L1 (Hsa)
